Organism: Xenopus laevis
Source: Gene Ontology annotations
Aspect: biological process
Further genes annotated only to more specific terms: 1919
Evidence codes: IEA electronic annotation

Genes annotated directly: acts upstream of or within, IEA (94):
acvr2a.L acvr2a.S acvr2b.L acvr2b.S cacna1c.S cacna1s.S cnr1.L cnr1.S cnr2.L cnr2.S cpe.L cpe.S cpn1.S crb2.S dll1.L dll1.S dll3.L dll4.L frem1.L frem1l.L frem2.L frem2.S frem3.L fshb.L fshb.S
ghsr.L ghsr.S gja1.L gja1.S gja10.L gja3.L gja3.S gja4.2.S gja4.L gja4.S gja5.L gja5.S gja7.S gja8.L gja8.S gja9.L gja9.S gjb1.L gjb2.L gjb2.S gjb3.L gjb3.S gjb3l.L gjb3l.S gjb5.L
gjb5.S gjb7.L gjb7.S gjc1.L gjc2.L gjc2.S gjd3.L gjd4.L gje1.L gper1.L gper1.S grm8.L itgb4.L itgb4.S jag1.L jag1.S jag2.L jag2.S MGC69466.L mlnr.L nos1.L npy2r.L npy2r.S npy4r.L npy4r.S
npy5r.L npy5r.S ntrk3.L prlhr.L rab11fip1.L rab11fip1.S rab11fip2.L rab11fip2.S slc8a1.L slc8a1.S slc8a2.L slc8a2.S slc8a3.L slc8a3.S sned1.L XB5805949.L XB5805949.S XB982628.S XB996286.L

GO term: cell communication
Any process that mediates interactions between a cell and its surroundings. Encompasses interactions such as signaling or attachment between one cell and another cell, between a cell and an extracellular matrix, or between a cell and any other aspect of its environment.
Identifier: GO:0007154
Parent terms: is a cellular process
Child terms with annotated genes: signal transduction (1896); cell-cell signaling (78); axon target recognition (1); transmission of nerve impulse (1); extracellular matrix-cell signaling (1)
